Phenotype: decreased protein localization to endoplasmic reticulum-mitochondrial contact site with increased localization to mitochondrial matrix
Species: Schizosaccharomyces pombe
Database: PomBase single-locus phenotype annotations
Description: A cell phenotype observed in the vegetative growth phase of the life cycle in which the localization of a protein to the endoplasmic reticulum-mitochondrial contact site is decreased, and some of the protein is localized to the mitochondrion instead.
Identifier: FYPO:0008407
Parent terms: is a abnormal protein localization to endoplasmic reticulum during vegetative growth

Genes whose perturbation gives this phenotype (1):
- oca3 (TPR repeat-containing protein Oca3): oca3delta (deletion, microscopy) PMID:40124504
